# exocytosis

Organism: Sus scrofa
Source: Gene Ontology annotations
Aspect: biological process
Evidence codes: IBA biological aspect of ancestor; IEA electronic annotation; ISS sequence or structural similarity; NAS non-traceable author statement

A process of secretion by a cell that results in the release of intracellular molecules (e.g. hormones, matrix proteins) contained within a membrane-bounded vesicle. Exocytosis can occur either by full fusion, when the vesicle collapses into the plasma membrane, or by a kiss-and-run mechanism that involves the formation of a transient contact, a pore, between a granule (for example of chromaffin cells) and the plasma membrane. The latter process most of the time leads to only partial secretion of the granule content. Exocytosis begins with steps that prepare vesicles for fusion with the membrane (tethering and docking) and ends when molecules are secreted from the cell.

Genes annotated directly (2):
- CHGB (chromogranin B): involved in, NAS PMID:11168356
- CCL3L1 (chemokine (C-C motif) ligand 3-like 1): involved in, ISS

Genes annotated directly: involved in, IEA; IBA (8):
- EXOC7 (exocyst complex component 7)
- TNFAIP2 (TNF alpha induced protein 2)
- EXOC2 (exocyst complex component 2)
- EXOC3L4 (exocyst complex component 3 like 4)
- EXOC3L2 (exocyst complex component 3 like 2)
- EXOC3 (exocyst complex component 3)
- EXOC3L1 (exocyst complex component 3 like 1)
- EXOC1 (exocyst complex component 1)

Genes annotated directly: involved in, IBA (39):
A0A8D0NJI6, A0A8W4FLU3, CDK16, EXOC5, EXOC6, EXOC6B, RAB10, RAB11A, RAB12, RAB13, RAB15, RAB25, RAB26, RAB27B, RAB3B, RAB3D, RAB40B, RAB40C, RAB8A, RAB8B, SCAMP2, SCAMP3, SCAMP4, SCAMP5, SNAP25,
SNAP29, STX11, STX17, STX1A, STX2, STX4, STXBP5, STXBP5L, SYTL3, SYTL4, SYTL5, VAMP7, WASHC1, WASHC3

Genes annotated directly: involved in, IEA (14):
RIMS2, EXOC4, LIN7C, MIA3, RIMS4, PRSS12, RIMS3, SYCN, RIMS1, EXOC8, LIN7B, RAB3A, CCR1, LIN7A

Genes annotated directly: involved in, IBA; IEA (4):
- RAB27A (RAB27A, member RAS oncogene family)
- SYTL1 (synaptotagmin like 1)
- SYTL2 (synaptotagmin like 2)
- SNAP23 (synaptosome associated protein 23)

Further genes annotated to more specific terms (71):
- SYT8 (synaptotagmin 8)
- TMEM167B (transmembrane protein 167B)
- DOC2A (double C2 domain alpha)
- RAB11FIP5 (RAB11 family interacting protein 5)
- CPLX4 (complexin 4)
- ABCA12 (ATP binding cassette subfamily A member 12)
- CRHBP (corticotropin releasing hormone binding protein)
- COPS5 (COP9 signalosome subunit 5)
- SYT5 (synaptotagmin 5)
- GPR15LG (G protein-coupled receptor 15 ligand)
- SYT2 (synaptotagmin 2)
- SYT13 (synaptotagmin 13)
- GRP (gastrin releasing peptide)
- ZP4 (zona pellucida glycoprotein 4)
- CPLX3 (complexin 3)
- SYK (spleen associated tyrosine kinase)
- TMED10 (transmembrane p24 trafficking protein 10)
- FCER1A (Fc epsilon receptor Ia)
- RAB44 (RAB44, member RAS oncogene family)
- SYNGR4 (synaptogyrin 4)
- KIT (KIT proto-oncogene, receptor tyrosine kinase)
- SYT4 (synaptotagmin 4)
- PRRT2 (proline rich transmembrane protein 2)
- CADPS (calcium dependent secretion activator)
- SNAPIN (SNAP associated protein)
- SYT1 (synaptotagmin 1)
- STXBP2 (syntaxin binding protein 2)
- UNC13C (unc-13 homolog C)
- CLNK (cytokine dependent hematopoietic cell linker)
- F1SP87
- CHGA (chromogranin A)
- APOLD1 (apolipoprotein L domain containing 1)
- SYN2 (synapsin II)
- NAPA (NSF attachment protein alpha)
- TMEM167A (transmembrane protein 167A)
- MYH9 (myosin heavy chain 9)
- SYNGR1 (synaptogyrin 1)
- FCER1G (Fc epsilon receptor Ig)
- GNAQ (G protein subunit alpha q)
- NKD2 (NKD inhibitor of WNT signaling pathway 2)
- SYNGR3 (synaptogyrin 3)
- PLEK (pleckstrin)
- TRAPPC11 (trafficking protein particle complex subunit 11)
- SYT9 (synaptotagmin 9)
- TPH1 (tryptophan hydroxylase 1)
- OTOF (otoferlin)
- RAB11B (RAB11B, member RAS oncogene family)
- SV2A (synaptic vesicle glycoprotein 2A)
- CORO1A (coronin 1A)
- SLC18A2 (solute carrier family 18 member A2)
- TSPAN18 (tetraspanin 18)
- UNC13A (unc-13 homolog A)
- CPLX1 (complexin 1)
- STXBP1 (syntaxin binding protein 1)
- SDF4 (stromal cell derived factor 4)
- SNCA (synuclein alpha)
- RPH3A (rabphilin 3A)
- VAMP8 (vesicle associated membrane protein 8)
- DOC2G (double C2 domain gamma)
- RAB11FIP1 (RAB11 family interacting protein 1)
- DOC2B (double C2 domain beta)
- CPLX2 (complexin 2)
- RAB11FIP2 (RAB11 family interacting protein 2)
- SCN11A (sodium voltage-gated channel alpha subunit 11)
- SYNGR2 (synaptogyrin 2)
- EFR3A (EFR3 homolog A)
- PPP3CB (protein phosphatase 3 catalytic subunit beta)
- CADPS2 (calcium dependent secretion activator 2)
- TMEM79 (transmembrane protein 79)
- SYT7 (synaptotagmin 7)
- STXBP3 (syntaxin binding protein 3)

Identifier: GO:0006887
Synonyms: vesicle exocytosis
Parent terms: is a vesicle-mediated transport; is a secretion by cell
Child terms with annotated genes: constitutive secretory pathway (4); regulated exocytosis (76); exocytic process (21); autophagosome-dependent secretion (1); exosomal secretion (3)
